spinocerebellar ataxia 38
Mus musculus, Alliance of Genome Resources disease annotations

An autosomal dominant cerebellar ataxia that is characterized by slowly progressive ataxia and nystagmus, presenting in mid-adulthood, and has material basis in mutation to the ELOVL5 gene.

Identifier: DOID:0050985
Synonyms: ELOVL5-RELATED CONDITION; SCA38; spinocerebellar ataxia type 38
Parent terms: is a autosomal dominant cerebellar ataxia
Evidence codes: IEA electronic annotation

Associated genes (1):
- Elovl5 (ELOVL fatty acid elongase 5): implicated via orthology, IEA based on ELOVL5 (Hsa)
